GO term: cartilage condensation
Species: Gallus gallus
Database: Gene Ontology annotations
Description: The condensation of mesenchymal cells that have been committed to differentiate into chondrocytes.
Identifier: GO:0001502
Parent terms: is a cell aggregation; part of skeletal system morphogenesis; part of cartilage development
Aspect: biological process
Evidence codes: IBA biological aspect of ancestor; IDA direct assay; IMP mutant phenotype; NAS non-traceable author statement; TAS traceable author statement

Genes annotated directly (5):
- CDH7 (cadherin 7): involved in, IMP PMID:19492414
- CTAGE1 (cutaneous T-cell lymphoma-associated antigen 1): involved in, IBA
- CDH2 (cadherin 2): involved in, TAS PMID:16194878; TAS PMID:19492414
- BMPR1B (bone morphogenetic protein receptor type 1B): involved in, NAS PMID:14523231
- SOX9 (SRY-box 9): involved in, IDA PMID:10340758
